Organism: Rattus norvegicus
Source: Rat Genome Database disease ontology annotations
Evidence codes: IEP expression pattern; IMP mutant phenotype; ISO sequence orthology; ISS sequence or structural similarity

Genes annotated directly (180):
- Cma1: susceptibility, ISO PMID:8759823
- Acacb: ISO PMID:31709908
- Nsd2 (nuclear receptor binding SET domain protein 2): ISO from ClinVar PMID:23823660
- Cyp1b1: IEP PMID:19889059
- Ucn: ISO PMID:14577573
- Dsp: ISO from ClinVar PMID:20129281; ISO PMID:8944586
- Yy1: ISO PMID:12754214
- Dmd (dystrophin): ISO from ClinVar PMID:25741868
- Mypn: ISO from ClinVar PMID:23861362
- Ighe: severity, ISO PMID:38847081
- Nf1: ISO from ClinVar PMID:25741868
- Pccb: ISO from ClinVar PMID:22033733
- Tmpo: ISO from ClinVar PMID:24033266
- Slc25a4: ISO PMID:16155110
- Cyp2e1: IEP PMID:19889059
- Irf9 (interferon regulatory factor 9): ameliorates, ISO PMID:24144649 | exacerbates, ISO PMID:24144649
- Kcne1: ISO from ClinVar PMID:24217263
- Adgrl4: ISO PMID:22606234
- Myl3: ISO from ClinVar PMID:08673105; ISO from ClinVar PMID:16199547
- Lama4: ISO from ClinVar PMID:23861362
- Vcl (vinculin): ISO PMID:16236538; ISO from ClinVar PMID:16712796
- Gaa: ISO from ClinVar PMID:11071489; ISO from CTD PMID:11328962
- Trmu: ISO from ClinVar PMID:25741868
- Dsg2: ISO from ClinVar PMID:25741868
- Ankrd1: ISO PMID:19608031; ISO from ClinVar PMID:25741868
- Polg: ISO from ClinVar PMID:11555352
- Hmox1: IEP PMID:19889059
- Agt: susceptibility, ISO PMID:9023164
- Emd: ISO from ClinVar PMID:25741868
- Hesx1: ISO from ClinVar PMID:19093031
- Rassf1: ISO from CTD PMID:19652091
- Ctsl: ISO PMID:19096818
- Col1a2: ISO from ClinVar PMID:25741868
- Lztr1: ISO PMID:32004086
- Kcnq1: ISO from ClinVar PMID:25741868
- Traf6: treatment, ISO PMID:27249171
- Myl2: ISO from ClinVar PMID:11102452; ISO from CTD PMID:9527842
- Tnnt2: ISO from ClinVar PMID:10525521; ISO PMID:12881443; ISO from CTD PMID:19087273
- Mmp2 (matrix metallopeptidase 2): ISO PMID:18585501
- Vars2: ISO from ClinVar PMID:12345
- Capn2: IEP PMID:25820375
- Etfdh: ISO from ClinVar PMID:25741868
- Agl: ISO from ClinVar PMID:25741868
- Slc19a2: ISO from ClinVar PMID:19643445
- Fasn: ISO from CTD PMID:26670611
- Ins2 (insulin 2): ISO from CTD PMID:8660453
- Casp3: IEP PMID:18192848
- Alpk3: ISO from ClinVar PMID:21441111
- Sos1: ISO from ClinVar PMID:17143285
- Myoz2: ISO from ClinVar PMID:16199547
- Ptpn11: ISO from ClinVar PMID:11992261; ISO PMID:22058153; ISS from MouseDO
- Ttr (transthyretin): ISO from ClinVar PMID:14640030
- Myh6: ISO from CTD PMID:15998695; ISO from ClinVar PMID:15998695
- Map2k2: ISO from ClinVar PMID:24033266
- Tp53: ISO from CTD PMID:22000973
- Cryab: ISO from ClinVar PMID:25741868
- Hspd1: ISO from CTD PMID:9527842
- Cyp1a1: IEP PMID:19889059; IEP PMID:24247421
- Actn2: ISO from ClinVar PMID:20022194
- Dnmt1: ISO PMID:32051532
- Myc: ISO from CTD PMID:22000973
- Trim63: ISO from ClinVar PMID:22821932
- Idh2: ISO from CTD PMID:27469509
- Acad9: ISO from ClinVar PMID:25741868
- Pkp2: ISO from ClinVar PMID:25741868
- Calr3: ISO from ClinVar PMID:23861362
- Pdlim3: ISO from ClinVar PMID:16199547
- Becn1: ISO PMID:25209900
- Tbca: ISO from CTD PMID:9527842
- Map1lc3a: ISO PMID:25209900
- Mir451a: ISO PMID:25209900
- Kcnj2: ISO from ClinVar PMID:25741868
- Trpm4 (transient receptor potential cation channel, subfamily M, member 4): ISO from ClinVar PMID:25741868
- Des: ISO PMID:10591032; ISO from ClinVar PMID:25741868
- Pla2g6: ISO from ClinVar PMID:25741868
- Hfe: ISO from ClinVar PMID:10348824
- Kcnh2: ISO from ClinVar PMID:28492532
- Mmp1: ISO PMID:12952838
- Myl4: ISO from CTD PMID:9527842
- Dsc2: ISO from ClinVar PMID:20400443
- Scn5a: ISO from ClinVar PMID:24721456
- Ctnnb1: treatment, ISO PMID:14993121
- Tmem70: ISO from ClinVar PMID:25741868
- Ctf1: IEP PMID:24247421; ISO from ClinVar PMID:25741868
- Tbx1 (T-box transcription factor 1): ISO from ClinVar PMID:25741868
- Ank2: ISO from ClinVar PMID:25741868
- Tpm1: ISO from ClinVar PMID:10400910
- Tgfb1: ISO PMID:22134166
- Casq2: ISO from ClinVar PMID:25741868
- Rit1: ISO from ClinVar PMID:23791108
- Ryr2: ISO from ClinVar PMID:18752142
- Cd36: IEP PMID:19189074
- Celsr3: ISO from ClinVar PMID:25741868
- Lmna: ISO from ClinVar PMID:17377071
- Plcb4: ISO from ClinVar PMID:25741868
- Shoc2: ISO from ClinVar PMID:25741868
- Col4a4: ISO from ClinVar PMID:12028435
- Klhl41: ISO PMID:11583900
- Asxl3: ISO from ClinVar PMID:25741868
- Kcnq2: ISO from ClinVar PMID:25741868
- Cyp4f5 (cytochrome P450, family 4, subfamily f, polypeptide 5): IEP PMID:19889059
- Ephx2: IEP PMID:19889059
- Npm1: ISO PMID:21444791
- Lamp2<em1>: IMP PMID:29720683
- Hcn4: ISO from ClinVar PMID:25741868
- Fkrp: ISO from ClinVar PMID:16368217
- Myh7: ISO from ClinVar PMID:10024460; ISO from ClinVar PMID:10065021; ISO PMID:15358028; 7 more | severity, ISO PMID:9154300 | treatment, ISO PMID:27249171
- Retn: ISO PMID:20171599
- Nkx2-5: ISO from ClinVar PMID:25741868
- Kcnj5: ISO from ClinVar PMID:25741868
- Tnnc1: ISO PMID:11385718; ISO from ClinVar PMID:25351510
- Ldb3: ISO from ClinVar PMID:24503780
- Abcc9: ISO from ClinVar PMID:24439875
- Nexn: ISO from ClinVar PMID:24033266
- Fxn: ISO from ClinVar PMID:15936968
- Adm: IEP PMID:17355819
- Rbm20: ISO from ClinVar PMID:24033266
- Ndufs2: susceptibility, ISO PMID:11220739
- Enpp1: ISO from ClinVar PMID:12881724
- Slc30a5: ISO from ClinVar PMID:25741868
- Atp5po: ISO from ClinVar PMID:25741868
- Tubb5: ISO from ClinVar PMID:25741868
- Akap9: ISO from ClinVar PMID:23861362
- Hspb1: ISO from CTD PMID:9527842
- Gtpbp3: ISO from ClinVar PMID:25434004
- Cacna1c: ISO from ClinVar PMID:20817017; ISO from ClinVar PMID:25741868
- Cacnb2: ISO from ClinVar PMID:20817017 | severity, ISO PMID:28614222
- Prkag2 (protein kinase AMP-activated non-catalytic subunit gamma 2): ISO from ClinVar PMID:11748095; ISO PMID:16275868
- Ttn: ISO PMID:10462489; ISO from ClinVar PMID:23861362
- Gata5: ISO from ClinVar PMID:25741868
- Klhl24: ISO from ClinVar PMID:25741868
- Fhod3: ISO from ClinVar PMID:24088304
- Naa10: ISO from ClinVar PMID:25741868
- Igf1: severity, ISO PMID:12135130
- Akap6: ISO PMID:24812305
- Mto1: ISO from ClinVar PMID:25741868
- Csrp3: ISO from ClinVar PMID:12642359; ISO PMID:12642359; ISS from MouseDO
- Myh7b: IMP PMID:32207065; ISO from ClinVar PMID:25741868; ISO PMID:32207065
- Tmem43: ISO from ClinVar PMID:25741868
- Elac2: ISO from ClinVar PMID:23849775
- Hey2: ISO from CTD PMID:20001863
- Nebl: ISO from ClinVar PMID:20951326
- Bcl2: IEP PMID:25820375; ISO PMID:25209900
- Nmnat2: IEP PMID:22449973
- Tnni3: ISO from ClinVar PMID:10806205; ISO PMID:15698845
- Pomc: ISO from CTD PMID:2536513
- Flnc: ISO from ClinVar PMID:25741868
- Icam1 (intercellular adhesion molecule 1): IEP PMID:20601373
- Ndufb11: ISO from ClinVar PMID:25741868
- Timp2 (TIMP metallopeptidase inhibitor 2): ISO PMID:15056834
- Igf1r: ISO PMID:16750336
- Ahr: IMP PMID:19889059
- Mybphl: ISO from ClinVar PMID:25741868
- Edn1: IEP PMID:19000375
- Raf1: ISO from CTD PMID:17603482
- Cox15 (cytochrome c oxidase assembly factor COX15): ISO PMID:12474143
- Mylk2: ISO from ClinVar PMID:24033266
- Slc9a1 (solute carrier family 9 member A1): ISO from CTD PMID:19111554
- Ace2: ISO PMID:32448590
- Nppa: IEP PMID:19889059; IEP PMID:24247421; IEP PMID:25820375 | treatment, ISO PMID:27249171
- Myom1: ISO from ClinVar PMID:16199547
- Casr: ISO from ClinVar PMID:15591042
- Myl7 (myosin light chain 7): ISO from CTD PMID:9527842
- Nme1: ISO from CTD PMID:9527842
- Jph2: ISO PMID:15541368; ISO from ClinVar PMID:17476457 | disease progression, IEP PMID:20576937
- Mmp9: ISO PMID:18585501
- Myh7b<em1Blar>: IMP PMID:32207065
- Lamp2: IMP PMID:29720683; ISO PMID:15673802; ISO PMID:16144992; 1 more
- Jup: ISO from ClinVar PMID:25741868
- Ndufs1: ISO from CTD PMID:9527842
- Mybpc3: ISO from ClinVar PMID:10521296; ISO PMID:15519027; ISO PMID:15737656; 4 more
- Nppb: IEP PMID:19889059; IEP PMID:24247421
- Cs: ISO PMID:10354207
- Alms1: ISO from ClinVar PMID:25741868
- Fhl1: ISO from ClinVar; ISO PMID:11583900
- Kat8: ISO from CTD PMID:27768893
- Tcap: ISO from ClinVar PMID:19035361
- Cyp4f4: IEP PMID:19889059
- Map3k7: ISO PMID:27249171 | treatment, ISO PMID:27249171
- Sgcd: ISO from ClinVar PMID:23861362

Genes annotated directly: ISO from ClinVar (12):
Agk, Atpaf2, Cacna1d, Dtna, Gja5, Lpl, Naa15, Nipbl, Pmpca, Rnf123, Slc22a5, Uqcrc1

Genes annotated directly: ISS from MouseDO (7):
- Cav1 (caveolin 1)
- Pkd1 (polycystin 1, transient receptor potential channel interacting)
- Cav3 (caveolin 3)
- Pepd (peptidase D)
- Htr2b (5-hydroxytryptamine receptor 2B)
- Xirp1 (xin actin-binding repeat containing 1)
- Mtpn (myotrophin)

Shown not to apply (2):
- Ace (angiotensin I converting enzyme): no association, ISO PMID:9270088
- Agt : no association, ISO PMID:9270088

Further genes annotated to more specific terms (35):
Aars2 Actc1 Bag3 Braf Calm3 Cc2d2a Cep290 Coa5 Coa6 Corin Cplane1 Ctnna3 F5 Fbxo32 Fnip1 Frzb Gjb3 Gla Hbb-b1 Ilk Mib1 Mir208b Myl9 Myo6 Ncf1
Obscn Oxtr Pex6 Pgap3 Pln Prdm16 Scnn1b Taf10 Tsc2 Txnrd2

Disease: hypertrophic cardiomyopathy
An intrinsic cardiomyopathy that is characterized by abnormal thickening (hypertrophy) of the heart without any obvious cause.
Identifier: DOID:11984
Synonyms: hypertrophic cardiomyopathies; hypertrophic obstructive cardiomyopathies; hypertrophic obstructive cardiomyopathy
Parent terms: is a intrinsic cardiomyopathy; is a subvalvular aortic stenosis
Child terms with annotated genes: COX deficiency, infantile mitochondrial myopathy (3); immunodeficiency 93 (1); familial hypertrophic cardiomyopathy (83); nuclear type mitochondrial complex I deficiency 20 (6); Sensorineural Deafness with Hypertrophic Cardiomyopathy (1)
